Gene class: Glycerol metabolism
Species: Homo sapiens
Database: Human Protein Atlas

Genes (9):
GK3 MOGAT1 MOGAT2 MOGAT3 GK GK5 PLA2G4A GK2 DGAT2
